# N-acetylmuramoyl-L-alanine amidase activity

Organism: Rattus norvegicus
Source: Gene Ontology annotations
Aspect: molecular function
Evidence codes: IBA biological aspect of ancestor; IEA electronic annotation; ISO sequence orthology

Catalysis of the hydrolysis of the link between N-acetylmuramoyl residues and L-amino acid residues in certain bacterial cell-wall glycopeptides.

Genes annotated directly (1):
- Pglyrp2 (peptidoglycan recognition protein 2): enables, IEA; IBA; ISO

Genes annotated directly: enables, IEA; IBA (4):
LOC134485743 Pglyrp1 Pglyrp3 Pglyrp4

Identifier: GO:0008745
Parent terms: is a hydrolase activity, acting on carbon-nitrogen (but not peptide) bonds, in linear amides; is a peptidoglycan muralytic activity
